# cel-miR-1817

Organism: Caenorhabditis elegans
Source: TargetScan Worm 6.2
Method: predicted from conserved seed matches in 3' UTRs; 8mer sites are usually the strongest, then 7mer-m8 and 7mer-A1

Predicted targets with a conserved site (30):
- lgg-2 (Protein lgg;Protein lgg-2)
- F49E8.6 (Early nodulin-75-like)
- meic-1 (Gamma-tubulin complex component)
- T10H10.2 (Sulfhydryl oxidase)
- rtkn-1 (PH domain-containing protein)
- epn-1 (ENTH domain-containing protein)
- T07H6.4
- col-36 (Cuticle collagen 36)
- zip-9 (BZIP domain-containing protein)
- F54C1.1 (glucuronosyltransferase)
- thum-1 (THUMP domain-containing protein)
- laf-1 (ATP-dependent RNA helicase laf-1)
- F35H12.6 (Movement protein)
- lpl-1 (Octanoyl-)
- cyy-1 (Cyclin-Y)
- ipp-5 (inositol-polyphosphate 5-phosphatase;putative type I inositol 1,4,5-trisphosphate 5-phosphatase)
- R11F4.3
- pitp-1 (DDHD domain-containing protein)
- tag-275 (Peptidase M12B domain-containing protein)
- ppk-1 (PIPK domain-containing protein)
- col-33 (Nematode cuticle collagen N-terminal domain-containing protein)
- zag-1 (Zinc finger E-box-binding homeobox protein zag-1)
- thum-3 (THUMP domain-containing protein)
- R04E5.7 (uncharacterized protein)
- vrk-1 (Serine/threonine-protein kinase VRK1)
- F58H1.3 (Enolase-phosphatase E1)
- ifa-4 (Intermediate filament protein ifa-4)
- pab-2 (Polyadenylate-binding protein)
- lin-29 (C2H2-type domain-containing protein;Zinc finger transcription factor lin-29)
- F46H5.3 (putative arginine kinase F46H5.3)
